# PHOX2B (paired like homeobox 2B)

Organism: Homo sapiens
Source: ChEA3 tissue library, pancreas
Content: genes co-expressed with the factor in samples of this tissue

Co-expressed genes (300):
MAP3K19, SPATA31F2P, OR7A3P, OR56A4, AC010731.6, PPP1R10P1, AMELX, RP5-937E21.1, RP11-512N21.1, OR8B3, RP11-407N17.2, RPS6P23, ACR, ZNF317P1, MTND3P17, CHIAP3, AC062022.1, AC013467.1, KLF8P1, EIF4EBP2P3, HIGD1AP9, LL0XNC01-177E8.2, OR5B10P, NIPA2P1, OR7E87P,
RPL31P60, HCG19P, RPL7P35, TIMM8BP1, HOXB1, FTHL18P, KCNJ9, MTND6P11, OR10Q2P, ODF1, RP11-710E1.1, CTB-60E11.12, DUX4L51, MTCO2P17, BCL9P1, HNRNPA3P2, MESTP2, AC006445.6, RPS15AP9, RSL24D1P2, TGM7, PFN1P10, AC098828.3, RP11-527L4.9, DNM1P24,
RP5-837J1.1, CLUHP6, RP1-181J22.1, DNAJC19P4, RP11-511H9.3, RP5-1073F15.1, HMGB1P45, RP11-62C3.8, NPM1P8, RP11-509P12.1, TNP2, ARL2BPP1, NPM1P43, OR8A3P, CADM3, PRKG2, AP000641.1, AC016772.4, HMGN1P2, GALNT16, RP11-265D19.6, AC115115.4, FNTAP1, RP11-768G7.1, CYCSP42,
C1QTNF7, RP1-298M8.1, BPIFB6, KRT8P43, HPRT1P3, AC004920.2, MTRNR2L13, RP11-444E17.6, CFAP99, FAM181A, PIRT, FRZB, NEFL, TRBV22OR9-2, C2orf69P3, RP11-166N6.3, OR10D3, RP11-397P13.7, NOS1, EEF1A1P39, MCCD1P1, LRAT, GFRA1, RP11-697E2.10, KB-1907C4.2,
RP11-434C1.5, DBX1, SLC18A3, RPS2P41, POLR2KP2, CTC-422A18.2, GJA10, RP11-88H1.1, OR1E1, RP11-286H14.1, MTATP6P17, CCNG2P1, RP11-655M14.4, PRPH, CYCSP27, SALL4P6, KRTAP5-5, SAT1, OR51B3P, AC005176.3, PCDH19, SMTNL1, RP11-85D18.1, TULP2, DMRT3,
RP11-369G6.2, OR5B15P, DHX9P1, PPP3R2, XXBAC-B476C20.11, PPP1R2P4, RP5-901A4.4, ZNF70P1, RP11-811J10.1, CFAP100, OR1D3P, RPS15AP25, RP11-668G10.2, MTATP6P24, RP11-136F16.2, RP11-5K16.3, NRXN3, RPS29P13, AC087499.7, SOX3, TBC1D3H, RP11-403E24.1, CNTN2, MTCO3P17, KCTD9P5,
AP004289.2, RP11-138H8.4, CTD-2228K2.2, RP6-29D12.3, SOX21, CTC-398G3.2, CTD-3093M3.1, CTD-2545G14.2, DRC1, MTCYBP11, RP11-778D9.9, NEUROD4, SLC5A7, NDUFAB1P1, AC009336.19, RRM2P2, PDLIM1P2, PPP6R2P1, GSTA3, RP1-102E24.6, NIFKP8, TAS2R60, MTND6P18, RP11-25P11.2, HMGB3P26,
SNRPCP4, IGDCC3, RP11-328C8.2, RP11-543E8.2, RP11-416L21.2, NANOGP4, COX6B1P5, LL22NC03-24A12.9, RP11-481N16.1, RP11-50I19.1, KRTAP1-3, EZHIP, RP11-126D17.1, RP11-334A14.2, RP11-451H23.1, BMP3, GH1, HES5, RP11-164N20.2, P2RX4, ABC9-43961700F1.1, MTCYBP3, RPL30P14, TAS2R41, RP11-359H3.4,
TRPC7, MTND6P32, RD3, RP11-392A14.9, MAF, DEFB109A, RPS4XP17, RP11-144M17.1, HOXD1, UQCRFS1P3, NGB, AGPAT5P1, KRTAP2-5P, AE000658.25, TRBV22-1, RP11-104H15.12, RP11-399E6.2, PHOX2A, FAM194C, RP11-809N8.6, IGFBP2, TFAP2B, CFAP91, AC096582.8, GAPDHP73,
RP11-45J1.1, RP11-775J23.2, ETV6, HNRNPA1P76, MTND6P8, OPALIN, VN1R84P, RP11-33E15.1, RP11-551G24.2, MTCO2P11, HOXA4, CTB-95B16.1, RP11-159H10.4, MARK3P3, FAM131B, TRPM6, CFAP77, IQCN, KCTD9P3, UBE2L2, ANP32D, AC009474.1, RP11-47F1.1, LRCH2, SOX14,
EVX2, KCNJ10, WDR19, EIF4A1P8, OTP, PRLH, HNRNPA3P16, AC010095.6, KIR2DS5, MTND4LP3, DPYSL5, OR8B2, CTC-422A18.1, RP1-232L22__A.1, AP000860.2, VIP, IKZF4, AC005262.4, TECTA, CBLIF, ZNF746, SOX2, CTC-441N14.4, MARCKS, CTD-2060F24.1,
ACTN3, KCNT2, HES1, HOXA1, BCAM, DNAJC19P6, RP11-950K24.2, AC005609.2, COX7BP2, PSMA2P2, ATP8A2P1, RP11-508N22.11, RANP3, HOXD4, MTAPP1, CIMIP2B, RFX4, PHF21A, RPS7P6, IDI2, H2AZP4, HSPA8P17, RP11-458F8.3, NHLH1, RP11-548H18.2
